GO term: 5S rRNA binding
Species: Pseudomonas aeruginosa PAO1
Database: Gene Ontology annotations
Description: Binding to a 5S ribosomal RNA, the smallest RNA constituent of a ribosome.
Identifier: GO:0008097
Parent terms: is a rRNA binding
Aspect: molecular function
Evidence codes: IBA biological aspect of ancestor; IEA electronic annotation

Genes annotated directly (2):
- PA4671 (50S ribosomal protein L25/general stress protein Ctc): enables, IEA; IBA
- rplR (50S ribosomal protein L18): enables, IBA
